# plasmacytoma

Organism: Drosophila melanogaster
Source: Alliance of Genome Resources disease annotations
Evidence codes: IEA electronic annotation

Any discrete, presumably solitary, mass of neoplastic PLASMA CELLS either in BONE MARROW or various extramedullary sites.

Associated genes (3):
- robo1 (roundabout 1): implicated via orthology, IEA based on ROBO1 (Hsa)
- robo3 (roundabout 3): implicated via orthology, IEA based on ROBO1 (Hsa)
- robo2 (roundabout 2): implicated via orthology, IEA based on ROBO1 (Hsa)

Identifier: DOID:3721
Synonyms: Plasma Cell Tumor; Plasma Cell Tumors; Plasmacytomas; Plasmocytoma; Plasmocytomas; solitary myeloma
Parent terms: is a lymphoproliferative syndrome; is a plasma cell neoplasm
